facial dysmorphism-lens dislocation-anterior segment abnormalities-spontaneous filtering blebs syndrome
Homo sapiens, GenCC gene-disease validity submissions

Identifier: MONDO:0011106

Genes (1):
- ASPH (aspartate beta-hydroxylase): strong (autosomal recessive, Labcorp Genetics (formerly Invitae)) PMID:24768550 PMID:27151922; supportive (autosomal recessive, Orphanet) PMID:24768550; strong (autosomal recessive, G2P) PMID:24768550; strong (autosomal recessive, PanelApp Australia) PMID:24768550 PMID:30194805
